Organism: Homo sapiens
Source: Probes & Drugs

Targets (6):
- DDR1 (discoidin domain receptor tyrosine kinase 1): biochemical pActivity 5.68
- MTOR (mechanistic target of rapamycin kinase): inhibitor; biochemical pActivity 7.94
- PIK3CA (phosphatidylinositol-4,5-bisphosphate 3-kinase catalytic subunit alpha): inhibitor; biochemical pActivity 6.01
- PIK3CD (phosphatidylinositol-4,5-bisphosphate 3-kinase catalytic subunit delta): inhibitor; biochemical pActivity 5.74
- PIK3CG (phosphatidylinositol-4,5-bisphosphate 3-kinase catalytic subunit gamma): inhibitor; biochemical pActivity 5.87
- PRKDC (protein kinase, DNA-activated, catalytic subunit): biochemical pActivity 6.5

Compound: eCF309
